PPP1R10 (Homo sapiens): relations recorded in curated interaction databases

PPP1R10 interacts with AAMDC (BioGRID) [PMID 24981860]; ABCF2 (BioGRID) [PMID 22939629]; ADARB2 (HPRD) [PMID 17000644]; ALDH18A1 (HPRD) [PMID 17000644]; ANO7 (BioGRID) [PMID 32176628]; APP (BioGRID) [PMID 21244100]; ARHGAP21 (IntAct/BioGRID) [PMID 32203420]; ARHGEF15 (IntAct/BioGRID) [PMID 32203420]; ARID5B (HPRD) [PMID 17000644]; ATF1 (BioGRID) [PMID 29884807, 35271311]; ATXN2L (BioGRID) [PMID 24981860]; BACE2 (BioGRID) [PMID 33961781]; BCKDK (HPRD) [PMID 17000644]; BRD4 (BioGRID) [PMID 32416067]; C1orf35 (BioGRID) [PMID 24981860]; C9orf78 (BioGRID) [PMID 35241646]; CAPN1 (BioGRID) [PMID 33961781]; CAPN13 (IntAct/BioGRID) [PMID 28514442, 33961781]; CBX4 (BioGRID) [PMID 24981860]; CCNT1 (IntAct/BioGRID) [PMID 24981860]; CCNT2 (BioGRID) [PMID 24981860]; CDK9 (BioGRID) [PMID 24981860]; CENPV (HPRD) [PMID 17000644]; CEP63 (IntAct) [PMID 35709258]; CHD2 (HPRD) [PMID 17000644].
PPP1R10 interacts with COPZ1 (BioGRID) [PMID 33961781]; CPSF1 (BioGRID) [PMID 24981860]; CPSF6 (BioGRID) [PMID 24981860, 35271311]; CPSF7 (BioGRID) [PMID 24981860]; CSNK1D (BioGRID) [PMID 24981860]; CSNK1E (BioGRID) [PMID 24981860]; CST6 (BioGRID) [PMID 33961781]; CTR9 (IntAct/BioGRID) [PMID 26496610]; CTTN (BioGRID) [PMID 24981860]; DBX2 (BioGRID) [PMID 33961781]; DCAF13 (BioGRID) [PMID 24981860]; DDX42 (BioGRID) [PMID 24981860]; DDX56 (BioGRID) [PMID 24981860]; DDX6 (BioGRID) [PMID 24981860]; EFCAB13 (BioGRID) [PMID 33961781]; EIF5A (BioGRID) [PMID 24981860]; ELOA (BioGRID) [PMID 24981860]; EPB41L2 (BioGRID) [PMID 24981860]; ERLEC1 (BioGRID) [PMID 33961781]; ESR1 (IntAct/BioGRID) [PMID 31527615]; ESR2 (BioGRID) [PMID 29509190]; EZH2 (BioGRID) [PMID 27634302]; FAM120C (HPRD) [PMID 17000644]; FAM76A (BioGRID) [PMID 24981860]; FAM76B (BioGRID) [PMID 24981860].
PPP1R10 interacts with FAM98A (BioGRID) [PMID 24981860]; FDPS (BioGRID) [PMID 35831314]; FIP1L1 (BioGRID) [PMID 24981860]; FMNL1 (IntAct/BioGRID) [PMID 28514442]; FNDC4 (IntAct/BioGRID) [PMID 26186194, 28514442, 33961781]; FURIN (BioGRID) [PMID 33961781]; FUS (BioGRID) [PMID 29884807, 35271311]; FZR1 (BioGRID) [PMID 33306668]; G3BP1 (BioGRID) [PMID 26777405]; G3BP2 (BioGRID) [PMID 24981860]; GLUD1 (BioGRID) [PMID 24981860]; H2BC21 (BioGRID) [PMID 35271311]; H3-3A (BioGRID) [PMID 36089195]; H3-3B (BioGRID) [PMID 36089195]; H4C1 (BioGRID) [PMID 30804502]; H4C11 (BioGRID) [PMID 30804502]; H4C12 (BioGRID) [PMID 30804502]; H4C13 (BioGRID) [PMID 30804502]; H4C14 (BioGRID) [PMID 30804502]; H4C15 (BioGRID) [PMID 30804502]; H4C16 (BioGRID) [PMID 30804502]; H4C2 (BioGRID) [PMID 30804502]; H4C3 (BioGRID) [PMID 30804502]; H4C4 (BioGRID) [PMID 30804502]; H4C5 (BioGRID) [PMID 30804502].
PPP1R10 interacts with H4C6 (BioGRID) [PMID 30804502]; H4C8 (BioGRID) [PMID 30804502]; H4C9 (BioGRID) [PMID 30804502]; HDLBP (BioGRID) [PMID 36244648]; HEXIM1 (IntAct/BioGRID) [PMID 24981860]; HNF4A (BIND) [PMID 14988562]; HNRNPK (BioGRID) [PMID 12574161]; HOXA5 (BioGRID) [PMID 24981860]; HSPA4 (BioGRID) [PMID 20516061]; HTRA4 (IntAct/BioGRID) [PMID 31470122]; HTT (IntAct/BioGRID) [PMID 25959826]; HUWE1 (BioGRID) [PMID 25147182]; IKBIP (BioGRID) [PMID 33961781]; INO80B (HPRD) [PMID 17000644]; ISG15 (BioGRID) [PMID 16009940]; KCTD17 (IntAct/BioGRID) [PMID 28514442, 33961781]; KMT5C (IntAct/BioGRID) [PMID 24981860]; LRPAP1 (BioGRID) [PMID 24981860]; LSM5 (BioGRID) [PMID 22939629]; LSMEM1 (BioGRID) [PMID 33961781]; LUC7L2 (BioGRID) [PMID 24981860]; MAPKAPK2 (BioGRID) [PMID 33961781]; MCPH1 (DIP) [PMID 19287395]; MDM2 (BioGRID) [PMID 17318220]; MECP2 (BioGRID) [PMID 24981860].
PPP1R10 interacts with MED23 (IntAct/BioGRID) [PMID 25281560]; MEPCE (BioGRID) [PMID 24981860]; METTL17 (BioGRID) [PMID 24981860]; MFAP1 (BioGRID) [PMID 24981860]; MMP26 (IntAct/BioGRID) [PMID 28514442, 33961781]; MMS19 (BioGRID) [PMID 22678362]; MPG (BioGRID) [PMID 23537643]; MRE11 (DIP) [PMID 19287395]; MYC (BioGRID) [PMID 36424410]; NAA40 (BioGRID) [PMID 33916271]; NBN (DIP) [PMID 19287395]; NONO (BioGRID) [PMID 24981860]; NSRP1 (BioGRID) [PMID 24981860]; NTRK1 (BioGRID) [PMID 25921289]; NUAK1 (IntAct/BioGRID) [PMID 32707033]; NUDT21 (BioGRID) [PMID 24981860]; NUFIP2 (BioGRID) [PMID 24981860]; NUSAP1 (BioGRID) [PMID 24981860]; OBSL1 (BioGRID) [PMID 24711643]; OGT (HPRD) [PMID 17000644]; PARP12 (HPRD) [PMID 17000644]; PIK3CA (IntAct) [PMID 34591642]; PIP4K2A (BioGRID) [PMID 24981860]; PLEKHA4 (BioGRID) [PMID 31091453]; PML (BioGRID) [PMID 34795231].
PPP1R10 interacts with POP1 (BioGRID) [PMID 24981860]; POT1 (DIP) [PMID 19287395]; PPIL4 (BioGRID) [PMID 24981860]; PPP1CA (BIND/IntAct/BioGRID/HPRD) [PMID 10637318, 12574161, 12914669, 15231748, 20516061, 24981860 and 6 more]; PPP1CB (IntAct/BioGRID) [PMID 20516061, 24981860, 26496610, 27880917, 28330616]; PPP1CC (IntAct/BioGRID) [PMID 20516061, 24366813, 26186194, 26496610, 27880917, 28330616 and 3 more]; PPP1R13B (IntAct/BioGRID) [PMID 24366813]; PPP1R3A (BioGRID) [PMID 24366813]; PPP1R7 (IntAct/BioGRID) [PMID 27173435]; PRKACA (BioGRID) [PMID 12574161]; PRKN (BioGRID) [PMID 35256949]; PRNP (BioGRID) [PMID 36543142]; PRP4K (BioGRID) [PMID 24981860]; PRPF38A (BioGRID) [PMID 24981860]; PRPF40A (BioGRID) [PMID 24981860]; PSPC1 (BioGRID) [PMID 24981860]; PTEN (BioGRID) [PMID 21532586]; RAD18 (BioGRID) [PMID 31076518]; RAD50 (DIP) [PMID 19287395]; RAF1 (BioGRID) [PMID 36244648]; RBAK (HPRD) [PMID 17000644]; RBM14 (BioGRID) [PMID 35271311]; RBM15B (BioGRID) [PMID 24981860]; RBM25 (BioGRID) [PMID 24981860]; RBM39 (BioGRID) [PMID 35271311].
PPP1R10 interacts with RBM4B (BioGRID) [PMID 33961781]; RCL1 (BioGRID) [PMID 24981860]; RNF4 (BioGRID) [PMID 29180619]; RPA1 (BioGRID) [PMID 24332808]; RPA2 (BioGRID) [PMID 24332808]; RPA3 (BioGRID) [PMID 24332808]; RPL23A (BioGRID) [PMID 24981860, 33961781]; RPS19 (BioGRID) [PMID 24981860]; RPSA (BioGRID) [PMID 24981860]; RREB1 (HPRD) [PMID 17000644]; RRP1B (IntAct/BioGRID) [PMID 20926688, 24981860]; RSBN1 (HPRD) [PMID 17000644]; RSPH9 (IntAct/BioGRID) [PMID 26186194, 28514442, 33961781]; SART1 (BioGRID) [PMID 24981860]; SF3B4 (BioGRID) [PMID 24981860]; SFPQ (BioGRID) [PMID 24981860]; SNIP1 (BioGRID) [PMID 24981860]; SNRPA (BioGRID) [PMID 35271311]; SNRPB (BioGRID) [PMID 35271311]; SNRPC (BioGRID) [PMID 35271311]; SNRPF (BioGRID) [PMID 35271311]; SP100 (IntAct/BioGRID) [PMID 24981860]; SPTBN1 (HPRD) [PMID 17000644]; SPTY2D1 (BioGRID) [PMID 33961781]; SSRP1 (BioGRID) [PMID 35271311].
PPP1R10 interacts with STAU1 (BioGRID) [PMID 36232890]; SUMO1 (IntAct/HPRD) [PMID 17000644]; SUPT5H (BioGRID) [PMID 35271311]; TACO1 (BioGRID) [PMID 24981860]; TAF1 (BIND) [PMID 12808131]; TAF2 (BioGRID) [PMID 24981860]; TAFA3 (IntAct/BioGRID) [PMID 28514442, 33961781]; TERF2 (IntAct/DIP/BioGRID) [PMID 19287395, 28216226]; TERF2IP (IntAct/DIP/BioGRID) [PMID 19287395, 26496610, 34079125]; TIAM1 (IntAct/BioGRID) [PMID 32203420]; TINF2 (DIP) [PMID 19287395]; TIPARP (BioGRID) [PMID 35439318]; TLK2 (IntAct) [PMID 33323470]; TLR6 (HPRD) [PMID 17000644]; TNP2 (BioGRID) [PMID 33961781]; TOP1 (BioGRID) [PMID 24981860, 35271311]; TOX4 (IntAct/BioGRID) [PMID 20516061, 24981860, 28514442, 33961781]; TP53 (IntAct/BioGRID) [PMID 34591612]; TP53BP1 (IntAct/BioGRID) [PMID 29656893]; TRIM37 (BioGRID) [PMID 32908313]; TRIM67 (BioGRID) [PMID 36215168]; UBE2K (IntAct/BioGRID) [PMID 26496610]; VIRMA (BioGRID) [PMID 29507755]; WDR33 (HPRD) [PMID 17000644]; WDR76 (BioGRID) [PMID 31353912].
PPP1R10 interacts with WDR82 (IntAct/BioGRID) [PMID 20516061, 24981860]; WWP2 (BioGRID) [PMID 31048545]; XRCC3 (IntAct/BioGRID) [PMID 26496610]; XRCC6 (BioGRID) [PMID 30585729]; YTHDC1 (BioGRID) [PMID 34048709]; YY1 (BioGRID) [PMID 24981860]; ZBTB10 (BioGRID) [PMID 30629181]; ZFP41 (IntAct/BioGRID) [PMID 26186194, 28514442, 33961781]; ZMYND11 (HPRD) [PMID 17000644]; ZNF174 (HPRD) [PMID 17000644]; ZNF24 (BioGRID) [PMID 33961781]; ZNF317 (HPRD) [PMID 17000644]; ZNF592 (HPRD) [PMID 17000644]; ZNF687 (HPRD) [PMID 17000644]; ZNF768 (HPRD) [PMID 17000644]; ZRANB1 (BioGRID) [PMID 35944360]; ZSCAN12 (HPRD) [PMID 17000644].
PPP1R10 is in a complex with PPP1CA (CORUM) [PMID 12574161].